Organism: Homo sapiens
Source: Orphanet rare diseases and associated genes

Associated genes (1):
- SYN1 (synapsin I): disease-causing germline mutation(s), PMID:14985377

Disease: X-linked epilepsy-learning disabilities-behavior disorders syndrome
X-linked epilepsy-learning disabilities-behavior disorders syndrome is characterized by epilepsy, learning difficulties, macrocephaly, and aggressive behaviour. It has been described in males from a four-generation kindred. It is transmitted as an X-linked recessive trait and is likely to be caused by mutations in the gene encoding synapsin I (Xp11.3-q12).
Identifier: ORPHA:85294
Parent terms: is a Monogenic disease with epilepsy; is a Rare syndromic intellectual disability without multiple congenital anomalies/dysmorphic syndrome
